# Yellow fever virus core protein C

Organism: Homo sapiens
Source: Enrichr library Virus-Host PPI P-HIPSTer 2020
Set type: human proteins that interact, or are predicted to interact, with a virus or viral protein
Resource: http://phipster.org/

Genes (29):
- UBC (ubiquitin C)
- YWHAZ (tyrosine 3-monooxygenase/tryptophan 5-monooxygenase activation protein zeta)
- YWHAH (tyrosine 3-monooxygenase/tryptophan 5-monooxygenase activation protein eta)
- CBL (Cbl proto-oncogene)
- CALM1 (calmodulin 1)
- CUL3 (cullin 3)
- B2M (beta-2-microglobulin)
- STAT1 (signal transducer and activator of transcription 1)
- YWHAB (tyrosine 3-monooxygenase/tryptophan 5-monooxygenase activation protein beta)
- NANOGP8 (Nanog homeobox retrogene P8)
- SFN (stratifin)
- EZR (ezrin)
- HSPA5 (heat shock protein family A (Hsp70) member 5)
- CTNNB1 (catenin beta 1)
- NANOG (Nanog homeobox)
- YWHAQ (tyrosine 3-monooxygenase/tryptophan 5-monooxygenase activation protein theta)
- STAT3 (signal transducer and activator of transcription 3)
- PXN (paxillin)
- NCOR1 (nuclear receptor corepressor 1)
- CUL1 (cullin 1)
- CREBBP (CREB binding lysine acetyltransferase)
- MEIS3P2 (Meis homeobox 3 pseudogene 2)
- YWHAG (tyrosine 3-monooxygenase/tryptophan 5-monooxygenase activation protein gamma)
- BAG3 (BAG cochaperone 3)
- MSN (moesin)
- EP300 (EP300 lysine acetyltransferase)
- YWHAE (tyrosine 3-monooxygenase/tryptophan 5-monooxygenase activation protein epsilon)
- BRCA1 (BRCA1 DNA repair associated)
- HSPA8 (heat shock protein family A (Hsp70) member 8)
